Organism: Xenopus tropicalis
Source: Alliance of Genome Resources disease annotations
Evidence codes: IEA electronic annotation

Associated genes (25):
- col2a1 (collagen, type II, alpha 1): implicated via orthology, IEA based on COL2A1 (Hsa)
- acvr1 (activin A receptor type 1): implicated via orthology, IEA based on ACVR1 (Hsa)
- cdc42 (cell division cycle 42): implicated via orthology, IEA based on Cdc42 (Mmu)
- kdm1a (lysine (K)-specific demethylase 1A): implicated via orthology, IEA based on KDM1A (Hsa)
- ufd1 (ubiquitin recognition factor in ER associated degradation 1): implicated via orthology, IEA based on UFD1 (Sce)
- gdf6 (growth differentiation factor 6): implicated via orthology, IEA based on GDF6 (Hsa)
- mthfd1 (methylenetetrahydrofolate dehydrogenase (NADP+ dependent) 1, methenyltetrahydrofolate cyclohydrolase, formyltetrahydrofolate synthetase): implicated via orthology, IEA based on MTHFD1 (Hsa)
- six2 (SIX homeobox 2): implicated via orthology, IEA based on Six2 (Mmu)
- sdc2 (syndecan 2): implicated via orthology, IEA based on SDC2 (Hsa)
- colec11 (collectin subfamily member 11): implicated via orthology, IEA based on colec11 (Dre)
- irf6.2 (interferon regulatory factor 6, gene 2): implicated via orthology, IEA based on IRF6 (Hsa)
- hoxa2 (homeobox A2): implicated via orthology, IEA based on HOXA2 (Hsa)
- capzb (capping actin protein of muscle Z-line subunit beta): implicated via orthology, IEA based on capzb (Dre)
- msx1 (msh homeobox 1): implicated via orthology, IEA based on MSX1 (Hsa)
- nectin1 (nectin cell adhesion molecule 1): implicated via orthology, IEA based on NECTIN1 (Hsa)
- tgfbr2 (transforming growth factor beta receptor 2): implicated via orthology, IEA based on Tgfbr2 (Mmu)
- ror2 (receptor tyrosine kinase like orphan receptor 2): implicated via orthology, IEA based on ROR2 (Hsa)
- meis2 (Meis homeobox 2): implicated via orthology, IEA based on MEIS2 (Hsa)
- flnb (filamin B): implicated via orthology, IEA based on FLNB (Hsa)
- golgb1 (golgin B1): implicated via orthology, IEA based on Golgb1 (Mmu)
- specc1l (sperm antigen with calponin homology and coiled-coil domains 1-like): implicated via orthology, IEA based on Specc1l (Mmu)
- prmt1 (protein arginine methyltransferase 1): implicated via orthology, IEA based on Prmt1 (Mmu)
- lrrc32 (leucine rich repeat containing 32, gene 1): implicated via orthology, IEA based on LRRC32 (Hsa)
- irf6 (interferon regulatory factor 6): implicated via orthology, IEA based on IRF6 (Hsa)
- tbx22 (T-box 22): implicated via orthology, IEA based on TBX22 (Hsa)

Further genes annotated to more specific terms (21):
alx1, arhgap29, cdh1, cdh3, chuk, ctnnd1, foxe1, foxe3, grhl3, mapre2, mid1, nedd4l, piezo2, ripk4, satb2, stac3, tp63, trim67, trim9, tubb, yap1

Disease: cleft palate
An orofacial cleft characterized by a fissure of the soft and/or hard palate, due to faulty fusion of the two plates of the skull that form the hard palate.
Identifier: DOID:674
Synonyms: cleft palates; CP; CPI; palatoschisis; uranostaphyloschisis
Parent terms: is a orofacial cleft; is a Jaw Abnormalities; is a Mouth Abnormalities
Child terms with annotated genes: Bamforth-Lazarus syndrome (2); popliteal pterygium syndrome (4); Van der Woude syndrome (3); Rapp-Hodgkin syndrome (1); congenital myopathy 13 (1); X-linked cleft palate with or without ankyloglossia (1); EEC syndrome (2); periventricular nodular heterotopia 7 (1); Kniest dysplasia (1); blepharocheilodontic syndrome (3); Opitz GBBB syndrome (3); frontonasal dysplasia 3 (1); ankyloblepharon-ectodermal defects-cleft lip/palate syndrome (1); isolated cleft palate (1); cleft soft palate (1); uveal coloboma-cleft lip and palate-intellectual disability (1); distal arthrogryposis type 3 (1); cleft palate, cardiac defects, and intellectual disability (1); multiple benign circumferential skin creases on limbs (2); Larsen syndrome (1)
